# TG(18:4(6Z,9Z,12Z,15Z)/22:6(4Z,7Z,10Z,13Z,16Z,19Z)/20:4(8Z,11Z,14Z,17Z))

Organism: Homo sapiens
Source: Harmonizome dataset HMDB Metabolites of Enzymes
Set type: metabolite
Association: protein-metabolite associations by manual literature curation
Measurement: association by literature curation

Genes (34):
APOE CETP PNPLA4 DGAT1 MGLL PNLIPRP2 CPT1A APOA4 DGAT2 APOB CPT1B CES1 CPT2 PNPLA3 PLB1 MOGAT2 LIPC LIPF LIPE LIPA APOC3 APOA1 MOGAT1 MOGAT3 PNLIP
CD36 SLC27A1 APOA5 LPL P4HB LIPG PNLIPRP1 CEL MTTP

Link: http://www.hmdb.ca/metabolites/HMDB55526
